regulation of post-embryonic development (GO:0048580)
Caenorhabditis elegans, WormEnrichr library GO Biological Process GeneRIF Predicted zscore

Set type: genes predicted for the term from their co-expression with genes already linked to it

Genes (200):
alg-1, apa-2, arf-1, arrd-25, arrd-4, asd-2, atf-6, atrn-1, attf-4, B0198.3, B0393.5, bed-2, bet-2, blmp-1, bus-8, C05D9.7, C05E11.3, C06E7.4, C08F1.11, C16H3.3, C34C12.6, cdh-5, cdh-9, ced-11, ceh-20,
ceh-6, cest-17, cfz-2, cnd-1, coh-1, cpg-24, crb-1, cst-1, cutl-28, cutl-29, cwn-1, daf-19, dbd-2, ddr-2, dep-1, dex-1, dgn-1, dhs-16, dhs-27, dlg-1, dnj-27, dpy-11, dpy-2, dpy-23, dre-1,
dyf-7, eat-20, ebax-1, efn-2, egl-46, epn-1, erd-2.1, F10G8.8, F14B4.1, F20C5.6, F21E9.2, F30H5.3, F33E2.5, F46H5.4, F47G4.4, F49E10.2, F52G3.1, F53B3.5, F56D2.3, F59B2.8, F59C12.3, F59D12.2, faxc-1, flcn-1, gldi-9,
grdn-1, H28G03.2, H42K12.3, hbl-1, hlb-1, hlh-14, hmg-1.2, hpk-1, hsp-3, igcm-1, igcm-3, igcm-4, ina-1, inso-1, inx-13, inx-3, jmjd-3.1, K07D4.6, K09F5.6, K10D3.4, kal-1, ldb-1, let-4, let-653, lgc-27,
lgl-1, lgx-1, lin-17, lit-1, lpr-3, lrch-1, lron-1, lron-11, M03D4.4, mab-20, mab-21, madd-2, madd-3, mec-8, mig-10, mig-15, miz-1, mlt-11, mlt-8, myrf-2, ncam-1, ncx-3, nep-16, nhr-25, nhr-46,
nlr-1, noah-1, noah-2, nsy-1, nsy-4, pan-1, pdi-2, pdi-6, peb-1, pha-4, pkn-1, plx-2, prmn-1, ptp-1, ptr-15, ptr-19, ptrn-1, R03E9.2, R03H10.2, R08B4.3, rabr-1, rgl-1, rml-5, rrc-1, sax-3,
sdn-1, set-19, set-20, sfrp-1, shn-1, skr-21, sor-1, spc-1, spig-12, sto-1, subs-4, sup-37, syd-2, syd-9, syg-2, sym-1, T04G9.4, T09B4.5, T19C4.1, T26C12.3, tag-275, tbx-2, tlp-1, toca-1, trap-2,
tsp-14, tsp-21, ttx-1, ttyh-1, twf-2, ugt-57, unc-130, unc-5, unc-6, unc-84, vav-1, W01C8.5, W03G11.4, W04A8.4, wrt-10, Y38H6C.16, Y64G10A.7, Y65A5A.1, Y65B4BL.1, Y73E7A.8, zag-1, ZC84.1, ZK287.4, ZK512.1, ztf-6
